# kinesin complex (GO:0005871)

Organism: Rattus norvegicus
Source: miEAA, GO Annotations indirect mature

microRNAs (1):
- rno-miR-139-5p
